Organism: Homo sapiens
Source: Harmonizome dataset COMPARTMENTS Text-mining Protein Localization Evidence Scores
Set type: cellular component
Association: protein-cellular component associations from automated text-mining of biomedical literature
Measurement: association by text-mining

Genes (98):
- FN1 (fibronectin 1)
- COL3A1 (collagen type III alpha 1 chain)
- TGFB1 (transforming growth factor beta 1)
- TNC (tenascin C)
- VWF (von Willebrand factor)
- DCN (decorin)
- MMP1 (matrix metallopeptidase 1)
- COMP (cartilage oligomeric matrix protein)
- MMP2 (matrix metallopeptidase 2)
- MMP13 (matrix metallopeptidase 13)
- TIMP1 (TIMP metallopeptidase inhibitor 1)
- MMP9 (matrix metallopeptidase 9)
- CCN2 (cellular communication network factor 2)
- BGN (biglycan)
- SMAD2 (SMAD family member 2)
- MAMDC4 (MAM domain containing 4)
- TNMD (tenomodulin)
- MMP3 (matrix metallopeptidase 3)
- GDF7 (growth differentiation factor 7)
- FBXL20 (F-box and leucine rich repeat protein 20)
- TGFB3 (transforming growth factor beta 3)
- SPP1 (secreted phosphoprotein 1)
- DGKZ (diacylglycerol kinase zeta)
- ACE (angiotensin I converting enzyme)
- COL14A1 (collagen type XIV alpha 1 chain)
- F8 (coagulation factor VIII)
- TSPAN2 (tetraspanin 2)
- HOXA3 (homeobox A3)
- HOXB3 (homeobox B3)
- GPNMB (glycoprotein nmb)
- ELN (elastin)
- FGF2 (fibroblast growth factor 2)
- HOXA11 (homeobox A11)
- LMX1B (LIM homeobox transcription factor 1 beta)
- BGLAP (bone gamma-carboxyglutamate protein)
- CHRND (cholinergic receptor nicotinic delta subunit)
- IGF1 (insulin like growth factor 1)
- COL1A1 (collagen type I alpha 1 chain)
- GDF10 (growth differentiation factor 10)
- FBLN2 (fibulin 2)
- ACAN (aggrecan)
- SMAD3 (SMAD family member 3)
- LHB (luteinizing hormone subunit beta)
- TGFBR2 (transforming growth factor beta receptor 2)
- SLC7A4 (solute carrier family 7 member 4)
- MMP14 (matrix metallopeptidase 14)
- ALB (albumin)
- ZNF423 (zinc finger protein 423)
- CD44 (CD44 molecule (IN blood group))
- GP6 (glycoprotein VI platelet)
- AKR1B1 (aldo-keto reductase family 1 member B)
- COL12A1 (collagen type XII alpha 1 chain)
- TIMP3 (TIMP metallopeptidase inhibitor 3)
- AGTR1 (angiotensin II receptor type 1)
- SPARC (secreted protein acidic and cysteine rich)
- COL1A2 (collagen type I alpha 2 chain)
- PPARGC1A (PPARG coactivator 1 alpha)
- ADGRG1 (adhesion G protein-coupled receptor G1)
- LAMA1 (laminin subunit alpha 1)
- SMAD6 (SMAD family member 6)
- CD68 (CD68 molecule)
- TIMP2 (TIMP metallopeptidase inhibitor 2)
- TSC22D3 (TSC22 domain family member 3)
- PLCL1 (phospholipase C like 1 (inactive))
- PDGFB (platelet derived growth factor subunit B)
- FMOD (fibromodulin)
- ACTB (actin beta)
- LAMC1 (laminin subunit gamma 1)
- POU2AF1 (POU class 2 homeobox associating factor 1)
- CTNNA3 (catenin alpha 3)
- SEBOX (SEBOX homeobox)
- SMAD7 (SMAD family member 7)
- PLG (plasminogen)
- GPR15 (G protein-coupled receptor 15)
- ATG4C (autophagy related 4C cysteine peptidase)
- ACTG1 (actin gamma 1)
- GNRH2 (gonadotropin releasing hormone 2)
- IRF6 (interferon regulatory factor 6)
- MMP16 (matrix metallopeptidase 16)
- MYOF (myoferlin)
- EMILIN1 (elastin microfibril interfacer 1)
- SERPING1 (serpin family G member 1)
- MYH11 (myosin heavy chain 11)
- EFEMP1 (EGF-like fibulin extracellular matrix protein 1)
- MGP (matrix Gla protein)
- FURIN (furin, paired basic amino acid cleaving enzyme)
- TGFBR1 (transforming growth factor beta receptor 1)
- B4GALT1 (beta-1,4-galactosyltransferase 1)
- SIX1 (SIX homeobox 1)
- SAT1 (spermidine/spermine N1-acetyltransferase 1)
- IFNB1 (interferon beta 1)
- TIMP4 (TIMP metallopeptidase inhibitor 4)
- SMAD4 (SMAD family member 4)
- GGT2P (gamma-glutamyltransferase 2, pseudogene)
- TMTC1 (transmembrane O-mannosyltransferase targeting cadherins 1)
- TIE1 (tyrosine kinase with immunoglobulin like and EGF like domains 1)
- HBEGF (heparin binding EGF like growth factor)
- PAK2 (p21 (RAC1) activated kinase 2)

Gene list: collagen type iii trimer
A collagen homotrimer of alpha1(III) chains; type III collagen triple helices associate to form fibrils. (Gene Ontology, GO_0005586)
